# borderline personality disorder

Organism: Homo sapiens
Source: Alliance of Genome Resources disease annotations
Evidence codes: IAGP association of genotype and phenotype

A personality disorder that involves a prolonged disturbance of personality function characterized by depth and variability of moods.

Associated genes (1):
- TPH1 (tryptophan hydroxylase 1): implicated, IAGP PMID:16495936

Identifier: DOID:10930
Synonyms: Borderline Personality Disorders
Parent terms: is a personality disorder
